Organism: Homo sapiens
Source: Enrichr library CCLE Proteomics 2020
Set type: proteins with high abundance in a cell line or tissue by mass spectrometry
Resource: https://portals.broadinstitute.org/ccle

Genes (669):
PRRC2B, GPRIN2, PHC3, FGFR2, RXRG, HBP1, PPIE, SNX29, PMAIP1, BTD, LIN28A, ALG11, INPP4B, STARD10, LMO4, MON1A, GNG5, CCDC6, HSDL2, TFAP4, REPS1, TRO, TJP3, RBSN, SLITRK5,
TMPO, CNOT10, PSRC1, DNASE2, DYNLL2, TRPS1, BCKDHB, TRIM32, SCAF4, ZBTB32, PUS7L, EPN2, TPRN, SLC35A1, NFS1, SEC16A, SCAF8, AP1S1, SDR39U1, PPP1CA, ZNF407, PHF8, SEC24C, ABCA2, SNX30,
TENT5A, CCDC120, STX16, GSTM1, CHD9, C6orf141, SAXO6, RABL3, ZNF888, CASC3, TRIP4, UBR5, INTS14, TAB2, ILF2, DHTKD1, PLCB4, QRICH1, EIF4E2, RYBP, PEX16, YTHDF1, CASD1, MCUB, POFUT4,
PIGQ, EPB41L4A, HINT2, C1orf210, PDZK1, MIGA2, ZNF687, CCDC175, FAM110A, BCAT2, COL12A1, ABCA3, SIDT2, OPHN1, CDYL2, ANXA9, SYNGR1, IRF2BP1, GID4, TAOK2, TRPC6, MTRES1, KAT6B, ZNF579, DCAF11,
AKAP1, PARS2, HMGN1, SLC25A1, ADGRL1, MTRF1, ANO10, UNG, TAF5, CYC1, CANT1, CDKN1B, NDST2, ATAD5, ATXN1, COMMD3-BMI1, CIC, AP1G2, DARS2, CCDC97, CBX8, NELFA, BRF1, LYRM2, MED13L,
TRIT1, STRBP, ZNF512B, MAGI1, SUZ12, SLC25A29, MAGI3, TLE5, SCUBE2, EFHD1, COL2A1, FIZ1, TBC1D23, MLLT6, ANKRD13A, RAB14, ARID1B, NEURL4, ACOX3, MIPEP, PLEKHF1, YTHDC1, SDC2, SLC25A18, SPCS1,
ANXA6, DCHS2, MTERF4, VEZF1, DHX40, PRSS56, GUF1, AGO2, RHOT2, MKRN1, ABCA7, E2F5, LIG3, MAVS, APBB2, GNA13, LIN54, NECAP1, VPS45, VPS72, SLC44A2, GRHPR, IGFBP5, CLIC6, MTFR1L,
GOLM1, OXSM, LMCD1, TAF4, SULT2A1, LARGE1, METTL18, RAB1B, USP22, THRA, PDS5B, MYORG, GOLGA2, WFS1, NHLRC3, NIPSNAP3A, KLHL9, RABGAP1L, MBOAT1, TTC21A, BMP2K, PTPRA, PMPCA, ARHGAP35, COMTD1,
FAM3B, PCGF3, KIAA0040, CRABP1, PTOV1, SFRP4, CIZ1, COQ10A, ZXDC, ZC3H7A, FUBP3, DIDO1, TAF13, LRRK2, STARD5, FANCE, FOXP1, CERS4, REEP6, ANAPC10, SEC13, THSD4, PARL, ELAPOR1, COQ7,
PPA2, NUBPL, ABAT, GHDC, TRMT10C, OLFML3, TMEM164, METTL26, MCTP1, TENM2, FHIT, CRBN, CHAMP1, MCCC2, P2RX4, ZKSCAN1, ZNF282, BCL7C, ABCB7, TOMM70, ADRA2A, FZD8, CBX7, TMED2, NFXL1,
SPRYD7, DCP1B, ZNF592, ABCG1, ZNF174, BTBD2, KAT14, MSI1, TAMM41, ZNF316, GFM2, MPP7, CYB5A, CASZ1, PGR, PTPRG, ZNF397, SMARCC1, CNOT8, ARFRP1, TNNI3K, CAPS, KBTBD7, DNAJC15, HOMER2,
N4BP2L2, COG3, PPT1, UBP1, TMEM67, SELENOT, RARG, RBM3, YPEL5, BRD7, CLN5, NDUFB6, OXA1L, DPP7, CUEDC1, TAPT1, MTNAP1, TRIM33, PBX3, UNC13A, PPP1R37, MTG2, ANKEF1, PAK4, EPS15L1,
GOLGA4, ZFP1, RNF223, MPHOSPH8, ANKRD17, ANKRD13B, SRSF5, PLEKHF2, STRN4, KIN, UQCRC1, ACIN1, PPP1R10, ENPP1, ADIPOR1, PGAM5, TNRC18, ACAD9, ZBTB9, MUL1, PRR15L, HSPB8, CCNK, SERPINA1, C6orf89,
MAGED2, VDAC2, EPB41L5, PALM3, YIPF1, NEBL, SDK2, LDHD, RABGEF1, SLC2A10, DLG5, CENPC, TMED1, GIMAP1, ABHD5, COIL, MRPL14, PALS1, ZBTB14, ZNHIT1, TLE3, DPP10, CSNK1G1, CLDN3, TIMM17B,
BAHD1, KLRG2, PXMP4, FBP1, NCOA6, ZFP36L1, TRPM2, C11orf52, FGD3, BUB3, REEP1, GATA3, ROBO1, GLB1, ZNF217, GORAB, MAX, EIF4E, HLA-DRB4, SAP130, SLC43A2, HNRNPA3, TTC39A, TAF9B, CAMLG,
RMND1, ZNF207, ARK2N, TYW2, AFF1, SLFN13, XRCC1, MYNN, ZNF639, TFAP2B, ARHGEF38, HIP1R, SUSD2, VAV2, CREBBP, GSTA2, KDM4A, FBP2, ZNF629, ARL5B, RNF139, NAXD, CACFD1, SMS, CARD14,
NOXO1, PCCB, HCFC1, RHBDF1, MEN1, ABL1, ARAP2, SORL1, MCF2L, ZDHHC13, MKS1, CTAGE15, CCDC106, ZFTRAF1, CCNB3, BDH1, LUC7L3, KAT5, COX7A2L, PRKCQ, PPM1L, SHOX2, NR2F6, ARPC5L, TLK2,
ZBTB1, TNRC6C, GMEB1, HOXC11, SUMO3, P2RY2, SLC25A25, GXYLT1, MMUT, PACSIN2, TM7SF2, SFXN2, SLC25A24, BOC, YAF2, PEX11A, ERMP1, TMEM248, DCAF6, ACAD8, SFXN5, CSF2RA, ALDH4A1, E2F4, MAN2B2,
SNCG, C2CD2L, GPHRB, FAAH, NAT14, KIAA1614, FMC1, FLJ22184, XYLT2, JTB, WDR26, PNPLA2, DNAJC21, REV3L, PNKP, ZBTB2, CNPY3, GTSF1, COMMD3, ALKBH2, ARHGAP39, PIGX, SET, ABCA12, ITGB1BP1,
FBXO30, RANBP9, SLC39A11, VPS16, RAB9B, SNCB, CMC4, DGKD, ZC3H11A, SYT13, GMEB2, ADCY9, MED25, WDR5, WDR37, SLC30A9, CPT1C, MSL1, INTS12, RPL22L1, TNFSF15, PRMT1, SRCIN1, USP20, TGFBR3,
LHPP, MARS2, CLIP4, UQCC1, IDUA, CA12, PRKACA, EEF1AKMT1, RAI1, NOS1AP, TMED3, KANSL3, RBBP8, PLEKHG4B, RBM39, TMCC1, PHC1, HOXC10, RBL2, WDR48, CAMK2G, PAGR1, LACTB, LDAF1, KMT5C,
GLUL, TMEM143, COA5, RBP7, G3BP2, CRAT, GALNT16, TIMM29, EXOC8, PANX1, COQ10B, RARA, EPN1, PSTPIP2, NAGLU, CCP110, ALG14, BRAP, UPF3A, RAD17, MRPL10, CHCHD1, SCRIB, HEATR6, SDHA,
LYRM9, ARID3A, CDK12, SYNGR2, REV1, APTX, CRB3, BRPF1, NUDT16L1, TMEM115, PPIF, GATA2, PRKAR2A, GLI3, HNRNPH2, ERGIC3, KDM7A, FREM2, VCP, LSS, NFATC2, SYT7, RSRC2, SDHAF2, LCMT1,
ADK, FAM174B, STC2, ZSCAN20, DCAF12L1, GIPC1, MFSD8, CNPY4, UQCC2, RABEP1, PDE12, REST, SLC11A2, BRD3, LMBRD1, ATG9A, STOML2, CTSF, MTDH, CEP164, HDGFL2, MSI2, BLTP3B, PRPF40B, BRD8,
PDRG1, HACD3, NDUFAF1, ARHGEF6, CLEC16A, BSPRY, ZNF581, PIGH, BGN, CNOT3, HOOK1, DCPH1, CHSY1, ENTPD2, SPX, TDG, DGCR6L, RBM18, JADE3, PDHA1, ZNF227, SPATA2, ZNF654, TPBG, COPRS,
ATP1A2, MED1, ABI1, ZMYND8, AMMECR1, SULF1, CGNL1, SARDH, RAB23, GAA, ATF7IP, ARL3, MICB, HINT3, MCCC1, UQCRC2, MTA3, EHMT1, NAIF1, MIA3, CLOCK, GSTM4, USF2, YLPM1, KIAA1217,
ZNF830, DENND1A, TASOR2, NCOR2, MUC6, FARP1, APC2, MPP3, KDM4B, PPP1R9B, CD276, SETMAR, CXXC5, IDH2, PRPF38A, ZNF414, RHOT1, MTIF3, HOMEZ

Set: EFM19 BREAST TenPx22
